Organism: Homo sapiens
Source: HGNC gene groups

Members (2):
- MX1
- MX2

Gene group: MX dynamin like GTPase family (MX)
Mx proteins are interferon-induced GTPases that belong to the dynamin superfamily of large GTPases. Similarities include a high molecular weight, a propensity to self-assemble, a relatively low affinity for GTP, and a high intrinsic rate of GTP hydrolysis. A unique property of Mx GTPases is their antiviral activity against a wide range of RNA viruses, including bunya- and orthomyxoviruses. References: PMID:12230469.
Identifier: HGNC group 3568
Parent terms: subgroup of Dynamin superfamily
